GO term: interleukin-7-mediated signaling pathway
Species: Rattus norvegicus
Database: Gene Ontology annotations
Description: The series of molecular signals initiated by interleukin-7 binding to its receptor on the surface of a cell, and ending with the regulation of a downstream cellular process, e.g. transcription.
Identifier: GO:0038111
Synonyms: IL-7-mediated signaling pathway; interleukin-7-mediated signalling pathway
Parent terms: is a cytokine-mediated signaling pathway; part of cellular response to interleukin-7
Aspect: biological process
Evidence codes: IBA biological aspect of ancestor; IEA electronic annotation; ISO sequence orthology

Genes annotated directly (2):
- Il7 (interleukin 7): involved in, IBA; ISO
- Il7r (interleukin 7 receptor): involved in, IBA; IEA; ISO

Genes annotated directly: involved in, ISO (6):
- Stat1 (signal transducer and activator of transcription 1)
- Tslp (thymic stromal lymphopoietin)
- Stat5a (signal transducer and activator of transcription 5A)
- Jak3 (Janus kinase 3)
- Stat4 (signal transducer and activator of transcription 4)
- Il2rg (interleukin 2 receptor subunit gamma)
